GO term: testosterone dehydrogenase (NADP+) activity
Species: Homo sapiens
Database: Gene Ontology annotations
Description: Catalysis of the reaction: NADP+ + testosterone = NADPH + H+ + androst-4-ene-3,17-dione.
Identifier: GO:0047045
Parent terms: is a 17-beta-hydroxysteroid dehydrogenase (NADP+) activity
Aspect: molecular function
Evidence codes: EXP inferred from experiment; IBA biological aspect of ancestor; IDA direct assay; IEA electronic annotation; ISS sequence or structural similarity; TAS traceable author statement

Genes annotated directly (11):
- AKR1B15 (aldo-keto reductase family 1 member B15): enables, EXP PMID:25577493; IEA
- AKR1C1 (aldo-keto reductase family 1 member C1): enables, EXP PMID:10998348; IEA
- AKR1C2 (aldo-keto reductase family 1 member C2): enables, EXP PMID:15929998; EXP PMID:17034817; IEA
- AKR1C3 (aldo-keto reductase family 1 member C3): enables, EXP PMID:10998348; EXP PMID:11165022; IDA PMID:16983398; EXP PMID:20036328; 3 more
- AKR1C4 (aldo-keto reductase family 1 member C4): enables, EXP PMID:10998348; IEA
- DHRS1 (dehydrogenase/reductase 1): enables, IEA
- HSD17B1 (hydroxysteroid 17-beta dehydrogenase 1): enables, ISS; IEA
- HSD17B12 (hydroxysteroid 17-beta dehydrogenase 12): enables, IEA
- HSD17B3 (hydroxysteroid 17-beta dehydrogenase 3): enables, IDA PMID:26545797; TAS; IEA; IBA
- HSD17B6 (hydroxysteroid 17-beta dehydrogenase 6): enables, IEA
- SRD5A2 (steroid 5 alpha-reductase 2): enables, IDA PMID:10898110
